homocysteine metabolic process (GO:0050667)
Saccharomyces cerevisiae, YeastEnrichr library GO Biological Process 2018

Set type: genes annotated to a Gene Ontology biological process

Genes (9):
- CYS3 (cystathionine gamma-lyase CYS3)
- CYS4 (cystathionine beta-synthase CYS4)
- HSU1 (cystathionine gamma-synthase)
- LAP3 (bleomycin hydrolase)
- SAM4 (S-adenosylmethionine-homocysteine S-methyltransferase SAM4)
- STR2 (cystathionine gamma-synthase)
- STR3 (cystathionine beta-lyase STR3)
- YHR112C (putative cystathionine beta-lyase)
- YML082W (putative cystathionine gamma-synthase)
